very-long-chain (3R)-3-hydroxyacyl-CoA dehydratase activity
Mus musculus, Gene Ontology annotations

Catalysis of the reaction: a very-long-chain (3R)-3-hydroxyacyl-CoA = H2O + a very-long-chain (2E)-enoyl-CoA. This reaction is the third (dehydration) step of the four-step fatty acid elongation cycle in the endoplasmic reticulum that extends fatty acids of C-16 or longer with an additional 2-C unit.

Identifier: GO:0102158
Synonyms: very-long-chain 3-hydroxyacyl-CoA dehydratase activity
Parent terms: is a (2E)-enoyl-CoA hydratase activity
Aspect: molecular function
Evidence codes: IEA electronic annotation; ISO sequence orthology; ISS sequence or structural similarity

Genes annotated directly (1):
- Hsd17b4 (hydroxysteroid (17-beta) dehydrogenase 4): enables, IEA

Genes annotated directly: enables, IEA; ISS; ISO (4):
- Hacd2 (3-hydroxyacyl-CoA dehydratase 2)
- Hacd3 (3-hydroxyacyl-CoA dehydratase 3)
- Hacd1 (3-hydroxyacyl-CoA dehydratase 1)
- Hacd4 (3-hydroxyacyl-CoA dehydratase 4)
